# catalytic activity

Organism: Caenorhabditis elegans
Source: Gene Ontology annotations
Aspect: molecular function
Further genes annotated only to more specific terms: 3915
Evidence codes: IDA direct assay; IEA electronic annotation

Catalysis of a biochemical reaction at physiological temperatures. In biologically catalyzed reactions, the reactants are known as substrates, and the catalysts are naturally occurring macromolecular substances known as enzymes. Enzymes possess specific binding sites for substrates, and are usually composed wholly or largely of protein, but RNA that has catalytic activity (ribozyme) is often also regarded as enzymatic.

Genes annotated directly (2):
- dhrs-4 (Dehydrogenase/reductase SDR family member 4): enables, IDA PMID:21300042
- dhs-21 (L-xylulose reductase): enables, IDA PMID:21300042

Genes annotated directly: enables, IEA (172):
pks-1, mmcm-1, ceeh-1, exo-3, F49H6.5, tps-2, F53E10.1, suca-1, F31D4.2, F32D8.12, Y51A2D.13, spo-11, gln-1, F10D7.3, phyh-1, hacl-1, B0464.9, gmpr-1, T27F6.6, ggtb-1, R02D1.2, adsl-1, pyc-1, sucg-1, pamn-1,
nanp-1, Y65B4A.8, C32E8.9, cysl-1, F22B8.7, agt-1, elpc-3, lys-10, ZK892.4, C01G10.7, xpg-1, pfkb-1.1, K12D12.5, ech-6, T04A11.1, bus-5, bcat-1, gln-3, fah-1, rha-2, gcs-1, ilys-5, ads-1, riok-3, flad-1,
F45E1.4, nrps-1, pcyt-2.1, Y38F2AR.12, pde-12, sqv-1, F25B5.5, F56A11.5, got-2.1, mocs-1, alh-3, nft-1, tdpt-1, ZC434.8, tps-1, moc-5, fahd-1, exo-1, ech-3, pfkb-1.2, ZK1127.5, T04A11.5, upp-1, F11G11.13, nmat-2,
F46H5.3, tbh-1, azin-1, pges-2, nth-1, C45B11.6, fntb-1, pgs-1, hst-1, lias-1, ipgm-1, Y71G12B.10, acly-1, haly-1, dhgd-1, crn-1, ccr-4, T04A11.4, C39B5.6, Y113G7B.12, ech-5, mdh-2, ldh-1, Y92H12BL.1, Y53G8B.1,
gln-5, pcyt-2.2, hint-1, pnp-1, gln-6, pir-2, F09G2.8, W10C8.5, argk-1, riok-1, T22D1.3, Y71H2AM.6, pghm-1, C50B6.7, odc-1, C24A3.4, mdh-1, glrx-10, F33D4.4, nmat-1, cbl-1, ZK550.6, ZK484.6, gst-43, F52C12.6,
T04A8.7, F59A7.7, Y18H1A.11, gln-2, E04F6.4, angl-1, gst-42, hint-3, idi-1, lys-6, fum-1, wrn-1, sucl-1, moc-3, got-1.2, icl-1, F32B5.1, H14E04.2, nit-1, gen-1, W01A11.1, Y44A6D.5, ppcd-1, cel-1, tdpo-1,
got-2.2, B0228.7, ech-7, dao-3, F13G3.6, T05C3.6, serr-1, T26C12.1, lys-4, ceeh-2, pcyt-1, sucl-2, alh-13, riok-2, ttm-5, pld-1, pgal-1, T04A11.2, acly-2, F14F9.5, Y41D4A.6, spds-1

Identifier: GO:0003824
Synonyms: enzyme activity
Parent terms: is a molecular_function
Child terms with annotated genes: cyclase activity (39); oxidoreductase activity (533); transferase activity (1626); hydrolase activity (1574); lyase activity (139); isomerase activity (244); ligase activity (145); demethylase activity (19); peptidoglycan muralytic activity (15); catalytic activity, acting on a protein (1484); catalytic activity, acting on a nucleic acid (426); deacylase activity (45); non-ribosomal peptide synthetase activity (1)
